# ABprppaaa

Organism: Caenorhabditis elegans
Source: WormBase anatomy annotations

embryonic cell

Genes expressed here (6):
- egl-18 (Putative transcription factor egl-18): WBPaper00004833
- elt-6 (Transcription factor elt-6): WBPaper00040986; WBPaper00004833
- hcp-3 (Histone H3-like centromeric protein hcp-3): uncertain, WBPaper00005281
- hlh-2 (Helix-loop-helix protein hlh-2): WBPaper00002826
- nhr-2 (Nuclear hormone receptor family member nhr-2): uncertain, WBPaper00002779
- ten-1 (EGF-like domain-containing protein;Teneurin-1;Tox-GHH domain-containing protein): WBPaper00025239

Genes expressed here: WBPaper00040986 (21):
C25D7.10, eef-1A.1, madf-10, zip-8, die-1, ceh-41, sup-37, lin-26, dhhc-10, ceh-21, fkh-4, rbm-26, attf-4, cep-1, cdc-5L, R144.3, swsn-7, egl-27, ceh-36, eor-1, hlh-3

Identifier: WBbt:0006583
Parent terms: is a embryonic cell
